# kinetochore microtubule

Organism: Homo sapiens
Source: Harmonizome dataset GO Cellular Component Annotations 2023
Set type: cellular component
Association: gene-cellular component associations from curated gene annotations
Measurement: association by literature curation

Any of the spindle microtubules that attach to the kinetochores of chromosomes by their plus ends, and maneuver the chromosomes during mitotic or meiotic chromosome segregation. (Gene Ontology, GO_0005828)

Genes (19):
- BBLN (bublin coiled coil protein)
- CENPE (centromere protein E)
- CHMP1A (charged multivesicular body protein 1A)
- CHMP1B (charged multivesicular body protein 1B)
- CHMP2A (charged multivesicular body protein 2A)
- CHMP2B (charged multivesicular body protein 2B)
- CHMP3 (charged multivesicular body protein 3)
- CHMP4A (charged multivesicular body protein 4A)
- CHMP4C (charged multivesicular body protein 4C)
- CHMP5 (charged multivesicular body protein 5)
- CHMP6 (charged multivesicular body protein 6)
- CHMP7 (charged multivesicular body protein 7)
- CLASP1 (cytoplasmic linker associated protein 1)
- CLASP2 (cytoplasmic linker associated protein 2)
- KIF18A (kinesin family member 18A)
- KNTC1 (kinetochore associated 1)
- RAB11A (RAB11A, member RAS oncogene family)
- ZW10 (zw10 kinetochore protein)
- ZWILCH (zwilch kinetochore protein)

Link: http://amigo.geneontology.org/amigo/term/GO:0005828
